# tricarboxylic acid transmembrane transporter activity

Organism: Rattus norvegicus
Source: Gene Ontology annotations
Aspect: molecular function
Evidence codes: ISO sequence orthology

Enables the transfer of tricarboxylic acids from one side of a membrane to the other. Tricarboxylic acid are organic acids with three COOH groups.

Genes annotated directly (2):
- Slc13a5 (solute carrier family 13 member 5): enables, ISO
- Slc25a1 (solute carrier family 25 member 1): enables, ISO

Further genes annotated to more specific terms (5):
- Sfxn3 (sideroflexin 3)
- Sfxn5 (sideroflexin 5)
- Slc13a2 (solute carrier family 13 member 2)
- Slc13a3 (solute carrier family 13 member 3)
- Slc35g1 (solute carrier family 35, member G1)

Identifier: GO:0015142
Parent terms: is a carboxylic acid transmembrane transporter activity
Child terms with annotated genes: tricarboxylate secondary active transmembrane transporter activity (2); citrate transmembrane transporter activity (6)
